# cellular response to raffinose

Organism: Rattus norvegicus
Source: Gene Ontology annotations
Aspect: biological process
Evidence codes: IEP expression pattern; ISO sequence orthology; ISS sequence or structural similarity

Any process that results in a change in state or activity of a cell (in terms of movement, secretion, enzyme production, gene expression, etc.) as a result of a raffinose stimulus.

Genes annotated directly (3):
- Pck1 (phosphoenolpyruvate carboxykinase 1): involved in, IEP PMID:9530152
- Zfp36l1 (zinc finger protein 36, C3H type-like 1): involved in, ISS; ISO
- Fbp1 (fructose-bisphosphatase 1): involved in, IEP PMID:9530152

Identifier: GO:0097403
Parent terms: is a cellular response to carbohydrate stimulus; is a response to raffinose
